Organism: Candidozyma auris
Source: Gene Ontology annotations
Aspect: biological process
Evidence codes: IEA electronic annotation

Genes annotated directly (1):
- B9J08_001929: acts upstream of or within, IEA

GO term: L-arginine transmembrane import into vacuole
The directed movement of L-arginine into the vacuole across the vacuolar membrane.
Identifier: GO:0090518
Synonyms: vacuolar arginine import
Parent terms: is a basic amino acid transmembrane import into vacuole; is a L-arginine transmembrane transport
